# Progenitor cell, Bone marrow

Organism: Homo sapiens
Source: CellMarker 2.0
Tissue: Bone marrow
Condition: normal

Marker genes (12):
- CD10-CD45RA-Flt3: experiment (PMID 33242413)
- CD34 (CD34 molecule): experiment (PMID 16707957, 21574524, 32735845, 33242413)
- KIT (KIT proto-oncogene, receptor tyrosine kinase): reported as CD117; experiment (PMID 32735845)
- IRF8 (interferon regulatory factor 8): experiment (PMID 35260165)
- CD10-CD45RA-Flt3-CD71: experiment (PMID 33242413)
- ITGA4 (integrin subunit alpha 4): experiment (PMID 32814027)
- CD38 (CD38 molecule): experiment (PMID 32814027, 33242413)
- IRF7 (interferon regulatory factor 7): experiment (PMID 35260165)
- SOX2 (SRY-box transcription factor 2): experiment (PMID 35177643)
- PROM1 (prominin 1): reported as CD133; experiment (PMID 21574524)
- BAALC (BAALC binder of MAP3K1 and KLF4): experiment (PMID 14585369)
- HES5 (hes family bHLH transcription factor 5): experiment (PMID 35177643)

Papers: BAALC, a novel marker of human hematopoietic progenitor cells. Experimental hematology 2003 (PMID 14585369) | Increase in circulating bone marrow progenitor cells after myocardial infarction. Coronary artery disease 2006 (PMID 16707957) | Stromal cell-derived factors in Duchenne muscular dystrophy. Acta myologica : myopathies and cardiomyopathies : official journal of the Mediterranean Society of Myology 2011 (PMID 21574524) | Differential IRF8 Transcription Factor Requirement Defines Two Pathways of Dendritic Cell Development in Humans. Immunity 2020 (PMID 32735845) | Coexpression of CD71 and CD117 Identifies an Early Unipotent Neutrophil Progenitor Population in Human Bone Marrow. Immunity 2020 (PMID 32814027) | The Transition from Quiescent to Activated States in Human Hematopoietic Stem Cells Is Governed by Dynamic 3D Genome Reorganization. Cell stem cell 2020 (PMID 33242413) | The histone demethylase Kdm6b regulates subtype diversification of mouse spinal motor neurons during development. Nature communications 2022 (PMID 35177643) | Hematopoietic differentiation is characterized by a transient peak of entropy at a single-cell level. BMC biology 2022 (PMID 35260165)
